microRNA set: regulation of Rho protein signal transduction (GO:0035023)
Species: Mus musculus
Database: miEAA, GO Annotations indirect mature

microRNAs (43):
mmu-miR-466o-3p, mmu-miR-467g, mmu-miR-15a-5p, mmu-miR-692, mmu-miR-466n-3p, mmu-miR-190a-5p, mmu-miR-466a-3p, mmu-miR-669b-5p, mmu-miR-466d-5p, mmu-miR-466i-5p, mmu-miR-297b-3p, mmu-miR-5101, mmu-miR-466d-3p, mmu-miR-26a-5p, mmu-miR-669m-3p, mmu-miR-495-3p, mmu-miR-7b-5p, mmu-miR-467f, mmu-miR-882, mmu-miR-466k, mmu-miR-19b-3p, mmu-miR-185-5p, mmu-miR-741-3p, mmu-miR-466e-3p, mmu-miR-3473a,
mmu-miR-466m-3p, mmu-miR-1194, mmu-miR-686, mmu-miR-17-5p, mmu-miR-3572-3p, mmu-miR-324-3p, mmu-miR-223-3p, mmu-let-7b-5p, mmu-miR-3065-5p, mmu-miR-301b-3p, mmu-miR-466l-5p, mmu-miR-466f-3p, mmu-miR-669f-3p, mmu-miR-340-5p, mmu-miR-425-5p, mmu-miR-1192, mmu-miR-9-5p, mmu-miR-466f
